Organism: Mus musculus
Source: Enrichr library TargetScan microRNA 2017
Set type: predicted targets of a microRNA
Resource: http://www.targetscan.org/

Genes (1851):
Hoxc9, Etf1, Syp, Gtf2a1, Phf6, Larp4, Slc7a2, Hivep1, Mib1, Ube2g1, Glg1, C8ORF34, Ipo9, Sike1, Kl, Mtfr1, Alg13, Ankrd13c, Ifit1, Zfp445, Zfp143, Pstpip2, Tfcp2l1, Igf2bp1, Vps26b,
C12ORF40, Map3k5, Ehbp1l1, Gnai1, Phlpp2, C7ORF25, Hepacam2, Tmem220, Xkr9, Nox4, Slc12a5, Dnmt3a, Trp53inp2, Parva, Ppp1r12a, Mbtd1, Lrrc58, Zfp704, Neto1, Calml3, Trim58, Chml, Cd28, Sox8, Rbms3,
KIAA0825, Tnpo1, Nudt16, A4gnt, Ece2, Dnal1, Ccdc82, Dennd10, Tmt1a, Dgkb, Tulp4, Cxcr4, Atpaf1, Rftn1, Fam81a, Tmem260, Prkd3, Tgfbr1, Arl6, Ghsr, Atp9a, Stk17b, Lyve1, Hif1an, Mpped1,
Pogz, Phip, Erbin, P2ry10, Fgd5, Fnip1, Zcchc24, Slc25a18, Gabrp, Plekha8, Usp13, Hoxa4, Mylip, Grpel2, Ptprc, KIAA0355, CCDC169-SOHLH2, ZNF184, Arhgap12, Cd96, Arrdc3, Ddit4l, Eloa, Utp11, Ptpn3,
Bpgm, Gabra1, Timp3, Galnt15, Itgbl1, Mycn, Hexd, Tagap, Fxr1, Mier3, Tac1, Slc16a9, Dis3, Slc5a3, Sbno1, Atp2b4, Nhlrc1, Chtop, Gbp5, Rnf180, Plcb4, Tbc1d14, Soat1, Krtdap, Armcx3,
Tmf1, Tmem123, Rbm15b, Or52k2, Esyt2, Tspyl5, Tnpo2, NOTCH2NL, Padi3, C14ORF37, Calhm1, Hpgd, Tpm1, Plxnb3, HTN1, Tspan14, Kcne3, Ttc1, Zfp609, Tcf21, Paip2, Slc7a11, Slitrk4, Ppp1r3d, Igfbp4,
Hemk1, Scml2, Chrnd, Sema3a, Cacng4, Atp13a1, Mbd1, Sox4, Egr1, Clic4, Luzp1, C7, Corin, Haus2, Lig4, Exoc8, Nxph2, Gria2, Dld, Pcdhb7, Synj1, Phldb2, Smad2, Rufy2, Trim36,
Coq10b, Tmcc3, Il2rb, Rims3, Ern1, Mre11a, Slc24a2, Fam76a, Lsmem1, Rap1gds1, Slc30a6, Ppp1r14c, Ubr3, Pou3f2, Chrne, Irs2, Gabra4, Ssh2, Polk, Wdr33, Trarg1, Fam133b, Ccnd2, Syt14, Sned1,
Zdhhc23, Crtc3, Prkd1, Crebzf, Tsn, Stim1, Megf9, Mtx3, Erlin2, Sel1l, Phka1, ZNF831, Pex6, Isca2, Dcp2, Afg2a, Gspt1, Ngfr, Rap2c, Csmd3, Tmem64, Casd1, Zfp750, Fut8, Faxc,
Thsd7a, Cacna1g, Fzd4, Dctn5, Gapvd1, Abcb7, Bcat1, Akap5, Hoxc8, Ndrg3, Gipc2, Cav1, Phex, Pate3, Ythdc1, Dtx4, Syt16, Tcf24, Dcaf12l1, Hk2, Dclk1, Pfkfb2, Fign, Igf1r, Cacna1e,
Gpr85, Afap1l2, Mip, Rabgap1, Xrn1, Gtf2h1, Sspn, Susd6, Gen1, Wdr82, Gprc5a, Epha5, Bmf, Sco1, Pgm2l1, H2bc21, Epm2a, Ubqln2, Adra1b, Map9, Ppp6c, Ppp2r2c, Blmh, Taok1, Timm10b,
Lsamp, Slc25a13, Opcml, Wnt3a, Pink1, Fam53b, Moxd1, Shroom4, ZNF275, Sh3bp4, ISY1-RAB43, Vps39, Tmeff1, Pibf1, Kctd10, Arhgap20, Prima1, Rhebl1, Thap1, Tnfrsf19, Rims1, Epcam, Grem2, Eif4ebp2, Bahcc1,
Dsc2, Mycl, Mfap3l, Tle3, Mfap3, Zfp318, Rnf139, C6ORF201, Fam78a, Olah, Golga3, Adam11, Prkacb, Ube2j1, Cnrip1, Mpz, Meox1, Amot, Prkci, Clspn, Runx1t1, Dapp1, C3ORF33, Onecut2, Yod1,
Pkd2, Ankrd52, Ldlrap1, Elp5, Ebf1, Ero1b, Eya3, Fndc1, Pdpk1, Trps1, Gpatch8, Mybl1, C9orf72, Elovl5, Rnf169, Tasor, Grm4, Ankrd50, Wipi2, Slc43a2, Tyw2, Cyp19a1, Il2ra, Aff3, Ppargc1b,
Oxsr1, Endou, Dsg3, Rrp1b, Otogl, Atp1b4, Hmgcll1, Sun1, Lgi2, Tcf25, Yme1l1, Kif5a, Dgcr2, Cnot7, Rsad1, Anapc2, Vrk3, Tmem170b, Ptpro, Slc10a7, Tigit, Mnt, Lepr, Aadacl3, Neurod1,
Ppargc1a, Prkca, Abcg8, Fam168b, Epb41l4b, Plcb1, Sertad4, Pxmp4, Scn3b, Hycc2, Evi5, Plcb3, Dgcr8, Tia1, Orc2, Cers2, Brwd3, Myh15, Serpina5, Otud1, Mrpl13, Nfs1, Ehd3, Gid4, Elmod2,
Cnksr3, Zg16, Cdkl2, Rasgrp3, Stum, Flt1, Dennd6a, C7ORF73, Rbm4b, Trim33, Neo1, Selenoi, ZNF781, Pdxdc1, Hoxa13, Atrx, Ddhd1, Gfap, Ces1g, Cdca5, Gpr153, Epdr1, Efhd1, Cxcr3, Lyst,
Ptgfr, Gdpd5, Hcn3, Sox9, C3ORF58, Tpx2, Mbd2, Espnl, Ccpg1, Aass, Lif, Lifr, Pcsk2, Agpat3, Inhbe, Ccdc126, Cdkn2b, Vma12, Bnc2, Zeb1, Srsf1, Tom1, Mpped2, A1cf, Rab8b, Ddah1,
ZNF793, Emsy, Rnf152, Cct8, Gatad2b, Cpd, Nhsl1, Myo18b, Jmjd6, Fstl5, Ranbp3, Trappc10, Pet117, Tspan12, Necab1, Kpna6, Btbd18, Ccbe1, Sclt1, Snx13, Rexo1, Lin54, Il17f, Id1, Kcnn3,
Sdc2, Kat6a, Arhgef15, Psat1, Uhmk1, Slc17a4, Ntrk3, Cybb, Tiparp, Fut9, Ppef2, Chic1, Zfp354c, Nufip2, Brcc3, Adamts6, Svil, Msr1, Cep57, Spns2, Lcp1, Fgfr1op2, KCNK17, Ap2b1, Igf2bp3,
Slc7a14, Ret, Mocs1, Trmt2b, Plekha2, Lrch2, Gorab, Lcorl, Ythdc2, C7ORF61, Itgb8, Slc22a15, Brwd1, Dlx6, Man1a, Jmy, Trak1, Prkcb, Pdhx, Thoc2, Cfap97, Hip1r, Sec61a1, Cyp39a1, Senp5,
Arhgap28, ZNF780B, Kcnc2, Frzb, Dmbx1, Pdcd7, Cadm3, Hspa2, Man1c1, Prpf38a, Ankmy2, Ptma, Srsf4, Slc9a1, Trim67, Wscd1, Mis18bp1, Prr5l, Map4, Cryz, Litaf, Nploc4, Niban1, Ier5, Arl6ip6,
C2ORF88, Mxd3, Ppp2r3a, Stx12, Pros1, Syvn1, Slc15a3, Arl6ip1, Mtfr2, Whr1, Exo1, Rnft1, Tcf20, Pappa, Anp32e, Galnt4, Tmem135, Slc25a24, Kcnj1, Crb2, Lsm14b, Cabp7, Slc30a4, Sh3tc2, Ajuba,
Mapk15, Mageb10-ps, Cd2ap, Fxn, Slc39a14, Sord, Papolg, Phc3, Iqsec3, Spry3, Rab11fip1, Rps6ka3, Fam117b, Kctd12, Tor1aip2, Mdga1, ZNF449, Peli2, Sh2d1a, Clec4e, Pcid2, Pbx1, Tcerg1l, Ubn2, Brap,
Arl4a, St8sia4, Slc34a1, Mcm6, Tnrc6b, Pank1, Dennd4b, Bpnt2, Efna5, Gtf2h5, Cntnap1, Mmp19, Abca5, Chst3, Nr2e3, Tmod2, Cd151, Sh3bgrl, Aifm1, Zfp28, Nf1, Zgpat, Chtf8, Lamtor2, Lpin2,
Dipk1c, Dcaf1, Khnyn, Kcnc1, Id4, Gabrb2, Mrpl40, Micos10, Ints6, Mef2a, Msrb3, Pard6g, Mafg, Arf3, Oprm1, Cend1, Brpf3, Foxn2, Fbxl3, Zscan2, Qki, Chmp3, Tmem120b, Mro, Cnot2,
Fam114a2, Dusp29, Cdc14a, Pex13, Dlg2, Ubfd1, Maml1, Adgrg6, Mdfic, Mkln1, Tmprss4, Naa50, Arid5b, Lhfpl3, H2az2, Tpi1, Pcdh1, Trpm6, Usp14, Slc6a14, Pdgfd, Irf5, Hnrnpu, Rapgef5, Smpd3,
Sohlh2, Csn1s1, Sh3bgrl2, Usp31, Sptssa, Kdm4a, Actc1, Cdk14, Stim2, Dhx57, Spryd3, Spink5, Wdfy1, CAPN14, Enpp6, Dedd, Kpna4, Prr11, Pagr1a, Rad51d, Mettl9, Tnfaip3, Rab3b, Fech, Cdh1,
Dcun1d1, Tubd1, Insyn2a, Klf10, Cbx1, Dcx, Map3k2, Slc38a1, Cdk6, Msx2, Shc4, Rnf26, Ppara, Irf4, Cps1, Lysmd4, Ltn1, Lmod1, Hdx, Pigh, Aff1, Myo6, Itsn1, Psmc2, Creb5,
VDAC1P5, Lrrc8d, Endod1, Hpse2, Crtap, Nhlrc2, Fam217b, Gcnt1, Trpm1, Dcc, Stk35, Zfhx3, Tnfsf13, Atxn1l, Ddx19b, Wtap, Cd74, Rnf19a, Mapre3, Slc35a5, Ptpn11, Nsd2, Alg9, Foxp1, Glcci1,
Mbtps2, Exosc8, Socs3, Akap11, Urm1, Sstr2, Ppp3cb, Slc1a2, Eml1, Lrrc31, C5ORF51, Mesp1, Map3k13, Ncbp2, Plxna1, Ccn3, Sec62, Enam, Poc5, Slc35b4, Cald1, Smc1b, Hsdl2, Dio2, Gpr65, Prickle2,
Irak3, Tns4, Acvr1, Smad3, Crkl, Mkx, Adk, Srebf1, Kansl1, Kcnip4, Ywhaz, Setdb2, Ubr5, Cnnm4, Ccnd1, Zbtb9, Exoc5, Unc45b, Usp44, Sec22c, Lin28b, TMEM244, Als2, Zfp697, Sorbs2,
Mmp11, Ro60, Ppp2ca, Cdca2, Cbl, Fut4, Acbd3, Ca5b, Tenm1, Slc4a4, Ms4a2, Eif4e, Pla2g12a, Npnt, Oprk1, Or51e1, Tent5d, Isx, Ube2r2, Tifa, Nhlh2, Pdzd11, Gpr26, Ppm1a, Pom121,
Ctif, Sox6, Slc30a7, Ldb3, Alg10, Myorg, C16ORF72, Chd6, Kcnma1, Ssh1, Fgd4, Ctdspl2, Pafah1b1, Tle4, Zscan12, Mmgt1, Lyrm2, Fam219b, Chst11, Ophn1, Pcdhb12, Hcn1, Irs1, Cdc50a, Wdr19,
Kcnj6, Rps6ka6, Eif2ak3, Cdk12, Parm1, Pde4dip, Gsk3a, Igfbp5, Fkbp9, Paip2b, Celf2, Lamp2, Upf2, Zfyve27, Prrg1, Kat2b, Thrb, Slco2b1, Zbtb10, Hs3st2, Yipf6, Tlk2, Kbtbd4, Mbp, Pik3ap1,
Srek1ip1, Aldh5a1, Mtmr9, Pde4d, Snrpg, Eif4b, Rab39b, Myo3a, Ccnt2, Uaca, Efcab3, Prg4, Tab3, Trim9, Mxra7, Zc3h18, Twsg1, Tslp, Slc5a8, Macc1, Sf3b3, Nudt4, Prkag2, Vps26a, Ddx23,
Yap1, Agps, Spata18, Kcna1, Gabrg1, Pdpr, Klhl1, Nell2, Ust, Fzd3, Kbtbd8, Pcp4l1, Zfp592, Polr3d, Foxg1, Msi1, Purb, Snrnp27, Crispld2, Arpp19, Mageh1, Rbm41, Rmnd5a, Scn2b, Vgll3,
Myzap, Tmem182, Epgn, Srgap1, Camsap2, Kbtbd3, Cdh24, Hbp1, Shisal1, Marcks, Tmem167, Lonrf2, Rprm, Tsg101, Ice2, Nanp, Kctd16, Txn2, Nol8, Yaf2, Snx18, Tfap2b, Tlr4, Cln8, Tubal3,
Ska3, Pard3b, Ndrg4, Helz, Ddx42, Igf1, Eif4e3, Mis18a, Taf4b, Vps53, Synpo2, Tbc1d23, Ube2b, Pcgf2, Coro6, Bclaf3, Phlda1, Ntrk2, Tmem214, Swt1, Iqsec1, Gsg1l, Jazf1, Nol3, Ppp1r9a,
Atad1, Ipcef1, Akr1d1, Scml4, Ids, Nfkbiz, KIAA0040, Pkhd1, Nus1, Cxcl10, Srrm4, Postn, Pabpn1l, Rsl24d1, Npepps, B3galnt2, Rragd, Srsf7, Kcnj5, Cavin4, ACSM2A, Clmp, Fam47e, Flrt3, Scml1,
Wdhd1, Mr1, Cbx7, Ppdpf, Layn, Tln2, Lratd1, Zfp518a, Park7, Ovol2, Pdcd2, Adgrf5, Il18r1, Amer1, Wbp11, Ncs1, Rps6kl1, Calml4, Cd200, Frat1, Ccdc175, Heg1, Bbx, Trp53inp1, Lgsn,
Ndufaf4, Slc46a3, Capstert, Kcnk13, Fbxo45, Sim1, Lhx6, Ptpn2, Ap4e1, Setbp1, Mdm4, Ube2e3, Fam135b, Gnpda1, Lep, Jade1, Fam135a, Tor1b, Dido1, Dusp26, RNASEH1P1, Prkce, Cnga1, Cnot6l, Rbm18,
Cdh26, Ggact, Lcp2, Bmp3, Art4, Sorl1, Adipor2, Pa2g4, Naaa, Rcan1, Gzf1, Mapre2, Trerf1, Nt5c2, Rassf3, Atxn3, Zbtb18, Golph3l, Zfp91, Hmgcs1, Zfp516, Foxo1, Eif3a, Cxcl2, Pum2,
Riox2, Cyld, Serpine2, Baiap3, Cd226, Plscr4, Lrrfip1, Dkc1, Caap1, Papola, Snx24, Lrrc4, Patl1, Ift20, Agtr2, Slc38a2, Actbl2, Atrnl1, Nt5dc3, Agtr1a, Csta1, Cacna1c, Rnf115, Gpr161, Napb,
Tmem151b, Ankrd22, MSANTD3-TMEFF1, Psap, Grin2a, Dennd5b, Ppm1e, Prss23, Brip1, Epb41, Rac1, Patj, Fam120a, Plaa, Gtpbp8, Atp10d, Rnf111, Thap6, Plekhh1, Mlana, Plxnc1, Aebp2, Gng4, Rap1gap2, Elf4,
Cntnap2, C18ORF54, Atg4b, Sgpl1, Plau, Slc18a1, Cdc14b, Fbxo21, Itgb3, Zxdc, Usp51, Zdhhc15, Tgoln2, Mapk9, Commd2, Cops2, Cd47, Cd80, Glul, Cdh11, Tead1, Padi2, Pggt1b, Donson, Ptprt,
Usp9x, Mfhas1, Akain1, Apcdd1, Ccng2, Il1rn, Cdk17, Man2a1, Cemip, Dok5, Appbp2, Zdhhc9, Dnm1l, Nudt12, Mad2l1bp, Mog, Spout1, Dcun1d5, Kdm7a, Adarb1, Cnp, Mgat3, Agfg1, Angpt1, Fyb2,
Spata6, Zmym2, Hnrnpa2b1, Gnb1l, Add2, Vcan, Commd9, Dnajb12, Tex13b, Peak1, Cpne3, Rbm8a, ZBED8, Rundc3b, Osbpl8, Sec14l2, Dnah14, Mmp25, Pdcl, Gfi1b, As3mt, Spats2, Xpo5, Kcna6, Cask,
Rnf144b, Rnf150, Bahd1, Ldah, Prlr, Pdgfra, Isl2, Zfp106, Pml, Wls, Dnal4, Mycbp2, Npl, Psmc1, Zbtb41, Ptov1, Rgs13, Nudcd3, Prdm2, Syt4, RNF103-CHMP3, Mtcl3, Gpc6, Fam199x, Nacc1,
Epha3, Bach2, Parp8, Epha7, Meaf6, Tec, Sox14, Dnajc5b, Sgcd, Stn1, Golm1, Kidins220, Eif1, Cep44, Zfp410, Slc46a1, Sestd1, Slc26a7, Cpeb3, Arfgef2, Nova1, Tnfsfm13, Ccdc15, Pck1, Cdc42ep4,
Cfap68, Jag1, Gpn3, Zfp382, Szrd1, Mtdh, Elof1, Serinc2, Etnk1, Ano6, Kcnc4, Src, Cdh9, Cnksr2, Rab11a, Ric1, Efr3a, Ell2, Cdk13, Plcxd3, Tmem201, Ubn1, Itgav, Stk38l, Pkib,
Pfkfb3, Sorcs2, Smad5, Hmgn1, Dlc1, Begain, Bag5, Spin1, Hnrnpul2, Psd3, Rag1, Elk4, C14ORF119, Rbm26, Aff2, Nhs, Tent5c, Lrrc1, Fkbp14, Klhdc10, Utp23, Ufl1, Enah, Pou2f1, Stat5b,
St6gal2, Smap2, Pds5b, Tm9sf3, Ddx19a, Lclat1, Rell1, Tnip3, Prtg, Crispld1, Mmp12, Mme, Asap3, Ncbp3, Trim2, Dars1, Plxna2, Cdc42bpa, Yipf5, Mpc2, Fgf2, Vwa8, Vps13c, Pten, Egf, Hcfc2,
Dmp1, Trappc6b, Lrrn3, OR3A2, Zbed4, Ptgs1, Ppp1r2, Srp72, Zbtb44, Zfp365, Wnk1, KIAA0408, Amigo2, Gmfb, Pcsk1, Zbtb6, C15ORF40, Cxcr2, Lpcat2, Togaram2, Heca, Map2k7, Lrrc51, Got1, Dock4,
Mapk4, Dusp8, Zbtb33, Slc25a30, Tcof1, St8sia3, Hdac7, Gucy1a1, Polg, Dhrs7b, Uvssa, Myo1c, Gna12, Spcs3, Rgs18, Rapgef3, Top2a, Kti12, Slain2, Usp53, Synj2, Marchf6, Ddx6, Galnt16, Peg3,
Bclaf1, Apobec4, Sh3glb1, Shc3, Cd5, Sema3e, Ivns1abp, Ubd, Aasdhppt, Lamtor3, Fam13b, Slc25a36, Trip4, Mavs, H3f3b, Me1, Ppfia4, Nap1l2, Acadsb, Acap2, Qser1, Tusc3, Cep135, POC1B-GALNT4, Manbal,
Top1, Syngr1, Agrn, Usp2, Sec63, Kcnk15, Xkr5, Ppp2r2a, Sp6, Smim12, Tlk1, Adck1, Bltp3a, Snx27, Greb1, Vezf1, Ddb1, Suds3, Dcaf10, POM121C, Calcb, Wwox, Pot1a, Cdh8, Lypd6b,
Ube2w, Acot13, Spag16, Adam9, Scamp1, Atxn2, Lypla1, Nebl, Pde7a, Stx6, Mbnl3, Gpr12, Nceh1, Fcgr2b, Pln, Ubox5, Spopl, Cd209a, Fpgt, Ct55, Golm2, Mtus1, Sox12, Plpp3, Tnfaip8,
C14ORF39, Pphln1, Rab14, Cfap263, Wdr7, Iqce, Gdf9, Wars1, Cenpa, Phtf2, Mgam, Asb11, Erc2, Samd12, Adora3, Extl2, Amfr, Carf, Glyat, Gtpbp10, ZNF398, Mtap, Ddi1, Bag4, Btbd7,
Tspan11, Ccdc25, Antxr2, Cenpo, Olfml2a, Nampt, Snip1, Fem1c, Trim32, Mrap2, Ccdc14, Treml2, Tlcd1, Cxcl3, Prkch, Kazn, Baz1b, Nrip3, Dcaf7, Arhgef12, Prkg1, Maml3, Strn, Sec11a, Fam24a,
Tardbp, Wdr37, Chd2, Cd44, Hgs, Sema5b, Cd8a, Pabpc4l, Gtf3c3, Ppp2r5e, C2cd4a, Sirt5, Rictor, Zbtb38, Abl2, Nat1, Pde6h, Tmed7, Sh3bp2, Tppp, C2ORF71, Hsf2, Ddn, Msrb1, Mrpl35,
Themis, Itih3, Smc1a, Nuak1, Ak9, Prkar1a, Npr3, Nectin4, Hip1, Epha10, Slc24a4, Septin6, Ercc4, Ints2, Ccser2, Cerk, Lhfpl6, Tdg, Dennd1b, Rsad2, Prim1, Ubxn7, Uba6, Bmpr1b, Aadacl4,
Tgfbr3, Tjp1, Creb1, Grid1, Faim2, Hexim1, Sall1, Gp2, Il6st, Gosr1, Evi5l, Tgfb2, Zcchc2, Cyp4v3, Ublcp1, Akt3, Asph, Itpk1, Dus4l, Rab6a, Mob1b, Ogn, Vti1a, Sh2d4a, Rbm12,
Rims2, Sptlc2, Arhgef7, Enpp2, Fbxo24, Ap3m2, Cacnb4, Chl1, Mzt1, Tbck, Coa5, Tmod3, Nrsn1, Gramd4, Lama4, Ubr1, Mtch2, Vps13d, Sdhc, H6pd, Gas7, Pogk, Dbt, Plxna4, Gnl3l,
Ackr3, Tpr, Rps6ka5, Pdlim5, Amotl1, Ildr2, Mmd2, Ikzf2, Sfxn1, FOXL2NB, Ubl3, Morc4, Hspa13, Syncrip, Tmem80, Zc3h12c, Med9, Ykt6, Tbl2, Dele1, Mfsd6, Rttn, Nab1, Slc35e1, Phf13,
Adcyap1r1, Zfp24, Bnip3l, Htr1f, Ctso, Gcc1, St8sia1, Ube2h, Adad2, Prrt2, Zdhhc21, Scn7a, Celf1, Gm2a, Ash1l, Rcor3, C15ORF61, Usf1, Rabep1, D630045J12Rik, Slc2a13, Sik1, Atp6v0d1, Lpp, Pygb,
Dnmt3b, Strbp, Trim10, C11ORF70, Ccl22, Gatm, Fbxo36, Usf3, Aars2, Sik2, Zfp518b, Zfp746, Exoc2, Lhx3, Lrp12, Ankrd34b, Btf3l4, Rgs5, Hapln4, Polr2m, Sfrp5, Yipf4, Csnk1e, Bcl2, Nav3,
Smim20, Emb, Atp8b2, Cyb5b, Smc2, Inpp5b, Ccdc152, Ankib1, Hook1, Tial1, Smad6, Bace1, Lrrc38, Cyb5a, Spred1, Ctbp2, Nufip1, Flg2, Baalc, Ccdc78, Proser2, Got2, Cenpq, Cttnbp2nl, MAGEC1,
Prdm4, Fzd1, Six4, Nmnat2, Rbm47, Tnni1, Hdac11, Osbp, Gpc5, Zfp37, Dlg5, Ric3, Tub, Ero1a, Aktip, Ppp1r26, Il1rap, Ptgs2, Grik3, Stard8, Nat14, Lpin1, Dgke, Lrrk2, Ssr3,
Slc39a10, Porcn, Plpp6, Dner, Zdhhc3, Irgq, Setd1b, Abhd13, Inka2, Atpsckmt, Rest, Ric8b, Rasgrp2, Slc25a15, Neb, Baiap2l1, Pdik1l, Il13ra1, Tmem86a, Gpr137c, Pcdh7, Cngb3, Plekhs1, Cnot4, Carns1,
Slc7a6, Ptp4a2, Rab2a, Lysmd3, Crebl2, Dag1, Synpr, Nek6, Gria1, Bmx, Ptar1, Slc16a10, Nt5e, Sp1, Atp11c, Aak1, Pura, Sptan1, Pcgf5, Hipk2, Pcdh15, Dtx3l, Pdp2, Eif3h, Slc2a12,
Clasp1, Qrsl1, Mrc2, Mrpl10, Cd40, Rabif, Lgalsl, Gpt2, Rab43, Nsun7, Mon2, Gtpbp1, Cds2, Unc5c, Pdlim4, Tnks, Rtp2, Thumpd3, Bnip3, C1ORF43, Ssbp2, Cep85, Sema3d, Caprin1, R3hdm2,
Zmat1, Setd7, St3gal1, C2ORF72, Slc35h1, Mn1, P2ry2, Mospd2, Kdg4, Manea, Smarca5, Cmpk1, Hoxb9, Slc17a1, Pik3c2b, Atp6v1g1, Npy2r, Angel2, Npc1, Ghr, Inpp4a, Znrf3, Bcl11a, KIAA1147, Mex3b,
Agbl5, Mreg, Scara5, Gabpa, Bmpr1a, Clmn, Ss18, Slc31a1, KIAA1324, Slc26a2, Csgalnact2, Zbtb34, Kif3b, Ankrd42, Zfp148, Zfp280d, Ankrd33b, Pdpn, Hsf5, Tmtc1, Twf1, Rap2a, Nsf

Gene list: mmu-miR-3102-3p.2
